Set: MP:0000121 failure of tooth eruption
Species: Mus musculus
Database: Enrichr library MGI Mammalian Phenotype 2017
Set type: genes associated with a phenotype

Genes (16):
- Clcn7 (chloride channel, voltage-sensitive 7)
- Csf1 (colony stimulating factor 1 (macrophage))
- Csf1r (colony stimulating factor 1 receptor)
- Fos (Fos proto-oncogene, AP-1 transcription factor subunit)
- Mitf (melanogenesis associated transcription factor)
- Nkx2-3 (NK2 homeobox 3)
- Ostm1 (osteopetrosis associated transmembrane protein 1)
- Pax9 (paired box 9)
- Pthlh (parathyroid hormone-like peptide)
- Slc4a2 (solute carrier family 4 (anion exchanger), member 2)
- Snx10 (sorting nexin 10)
- Spi1 (Spi-1 proto-oncogene)
- Tcirg1 (T cell, immune regulator 1, ATPase, H+ transporting, lysosomal V0 protein A3)
- Tnfrsf11a (tumor necrosis factor receptor superfamily, member 11a, NFKB activator)
- Tnfsf11 (tumor necrosis factor (ligand) superfamily, member 11)
- Traf6 (TNF receptor-associated factor 6)
